Organism: Mus musculus
Source: Enrichr library KOMP2 Mouse Phenotypes 2022
Set type: genes associated with a phenotype
Resource: https://www.mousephenotype.org/

Genes (18):
Setdb1, Arhgef1, Btk, Brd2, Psmb11, Pstpip1, Rwdd1, Duoxa2, Cd28, Mysm1, Dph6, Clock, Asb2, Gmds, Pepd, Cog6, Tmem127, Card11

Gene list: Increased CD4-positive, Alpha Beta T Cell Number (MP:0008074)
